RUFY4 (Homo sapiens): relations recorded in MSigDB transcription factor motif sets

RUFY4 has its expression controlled by REPIN1; SP1; ZEB1.